GO term: tyrosine 3-monooxygenase activity
Species: Caenorhabditis elegans
Database: Gene Ontology annotations
Description: Catalysis of the reaction: L-tyrosine + tetrahydrobiopterin + O2 = 3,4-dihydroxy-L-phenylalanine + 4-alpha-hydroxytetrahydrobiopterin + H2O.
Identifier: GO:0004511
Synonyms: tyrosine 3-hydroxylase activity; tyrosine hydroxylase activity
Parent terms: is a oxidoreductase activity, acting on paired donors, with incorporation or reduction of molecular oxygen, reduced pteridine as one donor, and incorporation of one atom of oxygen
Aspect: molecular function
Evidence codes: IBA biological aspect of ancestor; IDA direct assay; IEA electronic annotation

Genes annotated directly (1):
- cat-2 (Biopterin-dependent aromatic amino acid hydroxylase family profile domain-containing protein;Tyrosine 3-monooxygenase): enables, IDA PMID:21087208; IEA; IBA
